Organism: Mus musculus
Source: miEAA, GO Annotations indirect mature

microRNAs (29):
mmu-miR-497a-5p, mmu-miR-15a-5p, mmu-miR-222-3p, mmu-miR-181a-5p, mmu-miR-376c-3p, mmu-miR-1190, mmu-miR-1195, mmu-miR-3089-5p, mmu-miR-221-3p, mmu-miR-665-3p, mmu-miR-7b-5p, mmu-miR-322-5p, mmu-miR-195a-5p, mmu-miR-1928, mmu-miR-804, mmu-miR-214-3p, mmu-miR-16-5p, mmu-miR-1968-5p, mmu-miR-3060-3p, mmu-miR-1907, mmu-miR-1906, mmu-miR-9-5p, mmu-miR-466l-3p, mmu-miR-15b-5p, mmu-miR-340-5p,
mmu-miR-30e-5p, mmu-miR-883a-5p, mmu-miR-761, mmu-miR-149-5p

microRNA set: positive regulation of intracellular signal transduction (GO:1902533)
